Gene set: organelle transport along microtubule (GO:0072384)
Species: Drosophila melanogaster
Database: FlyEnrichr library GO Biological Process GeneRIF Predicted zscore
Set type: genes predicted for the term from their co-expression with genes already linked to it

Genes (12):
- vig2 (vig2)
- rod (rough deal)
- AlaRS (Alanyl-tRNA synthetase)
- SMC1 (Structural maintenance of chromosomes 1)
- Ge-1 (Ge-1)
- Sym (Symplekin)
- mei-41 (meiotic 41)
- Dcr-1 (Dicer-1)
- cnk (connector enhancer of ksr)
- woc (without children)
- pds5 (precocious dissociation of sisters 5)
- Rok (Rho kinase)
